# DNA damage checkpoint signaling

Organism: Candida tropicalis MYA-3404
Source: Gene Ontology annotations
Aspect: biological process
Evidence codes: IEA electronic annotation

A signal transduction process that contributes to a DNA damage checkpoint.

Genes annotated directly: acts upstream of or within, IEA (8):
CTRG_02793 DDC1 GLC7 MEC3 RAD53 RAD9 SDS22 TEL1

Identifier: GO:0000077
Synonyms: DNA damage checkpoint; signal transduction involved in DNA damage checkpoint
Parent terms: is a DNA integrity checkpoint signaling; is a signal transduction in response to DNA damage
